Compound: FLUSPIRILENE
Species: Homo sapiens
Database: DGIdb

Targets (22):
- XBP1 (X-box binding protein 1): DTC
- EHMT2 (euchromatic histone lysine methyltransferase 2): DTC
- AR (androgen receptor): DTC
- HTR1A (5-hydroxytryptamine receptor 1A): inhibitor; GuideToPharmacology
- ATAD5 (ATPase family AAA domain containing 5): DTC
- HTR1D (5-hydroxytryptamine receptor 1D): inhibitor; GuideToPharmacology
- HTR2A (5-hydroxytryptamine receptor 2A): inhibitor; GuideToPharmacology
- IDH1 (isocitrate dehydrogenase (NADP(+)) 1): DTC
- HRH1 (histamine receptor H1): inhibitor; GuideToPharmacology
- MPHOSPH8 (M-phase phosphoprotein 8): DTC
- THPO (thrombopoietin): DTC
- HTT (huntingtin): DTC
- KCNH2 (potassium voltage-gated channel subfamily H member 2): DTC
- DRD2 (dopamine receptor D2): inhibitor; ChEMBL, TEND, TTD, TdgClinicalTrial
- CBX1 (chromobox 1): DTC
- CYP2D6 (cytochrome P450 family 2 subfamily D member 6 (gene/pseudogene)): DTC
- HTR1E (5-hydroxytryptamine receptor 1E): inhibitor; GuideToPharmacology
- SMAD3 (SMAD family member 3): DTC
- GMNN (geminin DNA replication inhibitor): DTC
- PPARD (peroxisome proliferator activated receptor delta): DTC
- NPSR1 (neuropeptide S receptor 1): DTC
- KDM4A (lysine demethylase 4A): DTC
